GO term: sorting endosome
Species: Gallus gallus
Database: Gene Ontology annotations
Description: A multivesicular body surrounded by and connected with multiple tubular compartments with associated vesicles.
Identifier: GO:0097443
Parent terms: is a endosome
Aspect: cellular component
Evidence codes: IEA electronic annotation

Genes annotated directly (3):
- CLTCL1 (clathrin, heavy chain-like 1): located in, IEA
- KDR (kinase insert domain receptor): located in, IEA
- PTPN1 (protein tyrosine phosphatase non-receptor type 1): located in, IEA
